# PMC8044795-Table 1.docx-1-ABL1 ABL1

Organism: Homo sapiens
Source: Enrichr library Rummagene kinases
Set type: gene sets mined from supplementary tables of open-access papers
Resource: https://rummagene.com/

Genes (11):
CARD11, CSF3R, ERG, ID3, KLF2, NOTCH3, PTPN11, RPS26, RPS26P11, STAG2, TRAF3

Study: PMC8044795
